# Lung diseases

Organism: Homo sapiens
Source: DisGeNET, all sources
Class: Disease or Syndrome

Score 0.3 or more (80):
SERPINA1, SFTPB, TGFB1, TNF, ACE, SCNN1B, SCNN1A, MPO, TERT, VEGFA, PTGS2, NKX2-1, SCGB1A1, IL13, ADRB2, HIF1A, STAT3, A2M, ADRA2B, ELN, SOD2, AP3B1, CCN2, ENG, FOXA2,
HPS1, IGF1R, KIT, SCNN1G, GSTO1, UCN3, FLCN, BST1, ADGRE5, CRHR2, DNAH5, EDN3, GDNF, IGF2R, IL1B, INSR, LDHC, SMAD9, MMP8, PCSK5, PDGFA, PDGFRA, PRKDC, PTHLH, PTH1R,
RET, SFTPD, THAS, LTBP4, DNAH11, PHOX2B, SPRY2, IRX5, KLF2, FBLN5, CLEC4E, DNAI1, AFF4, EFEMP2, NME8, DNAAF2, STRA6, DNAI2, IRX3, IRX1, DOCK8, DNAL1, CRISPLD2, HPS4, DNAAF1,
IRX2, RSPH9, ELMOD2, CLEC4D, RSPH4A

Score 0.1 to 0.3 (40):
- EGFR (epidermal growth factor receptor)
- MMP9 (matrix metallopeptidase 9)
- IL6 (interleukin 6)
- CCL2 (C-C motif chemokine ligand 2)
- SFTPA1 (surfactant protein A1)
- TLR2 (toll like receptor 2)
- ACE2 (angiotensin converting enzyme 2)
- NR3C1 (nuclear receptor subfamily 3 group C member 1)
- TLR4 (toll like receptor 4)
- EGR1 (early growth response 1)
- F2RL1 (F2R like trypsin receptor 1)
- CXCL1 (C-X-C motif chemokine ligand 1)
- HMOX1 (heme oxygenase 1)
- IL10 (interleukin 10)
- ADA (adenosine deaminase)
- CAT (catalase)
- GPX3 (glutathione peroxidase 3)
- CXCL2 (C-X-C motif chemokine ligand 2)
- MIF (macrophage migration inhibitory factor)
- NOS2 (nitric oxide synthase 2)
- NOS3 (nitric oxide synthase 3)
- ADORA1 (adenosine A1 receptor)
- ADORA2A (adenosine A2a receptor)
- APEX1 (apurinic/apyrimidinic endodeoxyribonuclease 1)
- BDKRB2 (bradykinin receptor B2)
- C3AR1 (complement C3a receptor 1)
- C5AR1 (complement C5a receptor 1)
- CSF3 (colony stimulating factor 3)
- GSN (gelsolin)
- HARS1 (histidyl-tRNA synthetase 1)
- IRF1 (interferon regulatory factor 1)
- CCL5 (C-C motif chemokine ligand 5)
- CX3CL1 (C-X3-C motif chemokine ligand 1)
- LILRB3 (leukocyte immunoglobulin like receptor B3)
- ABCA3 (ATP binding cassette subfamily A member 3)
- CFTR (CF transmembrane conductance regulator)
- ELANE (elastase, neutrophil expressed)
- CXCL8 (C-X-C motif chemokine ligand 8)
- SFTPC (surfactant protein C)
- COPD (Pulmonary disease, chronic obstructive, severe early-onset)

Score below 0.1, mostly text-mined (580):
IL1A, MBL2, NFE2L2, SFTPA2, FOXF1, FLNA, IL17A, AGER, FN1, GSTP1, FAM13A, FEV, NLRP3, MUC5B, CHI3L1, CRP, FGF10, GABPA, GSTM1, IFNG, CXCL10, BPIFA1, AHR, CSF2, CTSS,
IL18, MT-CO2, MUC5AC, PDE4A, PI3, REN, TSC2, VDR, SMUG1, EHF, HPGDS, IL33, SLC26A9, CAMP, CDKN2A, CEACAM5, CEL, VCAN, DNASE1, EDN1, ENO2, HMGB1, IL4, IL9, CXCR2,
MMP2, MYLK, SERPINE1, PPARG, ROS1, SARS1, SHOX2, SLC2A1, SLC9A3, SPP1, STAT5B, TLR3, TRPC6, TXN, ADIPOQ, GADD45G, SLC27A5, CRIPTOP6, SIRT1, GREM1, SARS2, TRPV4, PARP9, TSLP, MIR21,
MTCO2P12, ACTB, ADRA1A, AGT, ALB, ALOX15, ANXA1, KLK3, AREG, ASL, BPI, BRS3, CALR, RUNX1, CEBPB, CCR5, CYP1A1, CYP27B1, DECR1, EDNRA, ENO1, ESR1, MTOR, GLRX, GPR42,
GPX1, HLA-DRB1, NR4A1, HSPD1, ICAM1, IFNA1, IFNA13, IFNGR1, IFRD1, IL1RN, IL2, IL5, CXCR1, IRF3, ITGA3, LTA, LUM, CXCL9, MMP1, MMP7, MT-CO1, MTX1, MYD88, CEACAM6, NFKBIA,
NPC1, NT5E, P2RX1, P2RX3, P2RX4, P2RX5, P2RX7, P2RY1, P2RY2, POMC, PTPA, PTEN, PTPN1, MOK, CCL18, SLC11A1, SLPI, SNAI1, SSTR4, TFF1, TGFA, TIMP2, WT1, SCLC1, TP63,
NR1I2, P2RX6, LPAR2, IL33R, IL32, ABCG1, CCNO, FST, POSTN, CXCR6, FSTL1, SLC6A14, P2RX2, PADI4, IL37, NTM, ACKR3, ADGRG6, PPP1R2C, ASPRV1, STING1, NPSR1, MIR155, PLF, CCR2,
P2RX5-TAX1BP3, NAT2, SERPINA3, ABCA1, ABCA4, ABO, ACLY, ADH5, ADORA2B, ADRB3, ALDH2, ALK, AMBP, APC, APCS, BIRC3, FASLG, ARSA, ATD, ATM, ATP12A, ALDH7A1, AVP, BCL2, BMP4,
BMP7, BRAF, CA12, DDR1, CAD, CALB2, CALCR, CAV1, CBS, CD1A, CD1D, CD9, CD14, TNFRSF8, CD40LG, CD44, CDK9, CDKN1A, CTSC, CEACAM3, CEACAM7, CHGA, CHIT1, CLCN2, CCR1,
CCR3, COL3A1, COPA, CREB1, ATF2, CSF1R, CTH, CTNNB1, CTSB, CTSD, CTSG, CTSH, CTSK, CX3CR1, CYBA, CYLD, CYP2C9, CYP2E1, DCN, DEFB1, DEFB4A, DHPS, NQO1, DLD, DPP4,
HBEGF, DUSP1, E2F3, LPAR1, EDNRB, EGF, SERPINB1, ELF5, ELK3, MARK2, SLC29A1, EPHB1, EPHX1, EPRS1, ERBB4, EREG, EZH2, F2, F2R, FCGR1A, FCN1, FGF2, FGF7, VEGFD, FOXM1,
FLNB, FLT1, FOS, FOSB, FOSL2, FPR1, XRCC6, GATA6, GC, OPN1MW, GFER, GHR, GLA, GCLC, GNAS, GNB3, CXCR3, GSTM2, GSTT1, GYPA, GYPB, GYPE, GZMA, HDAC2, HFE,
HGF, HHEX, HMMR, FOXA3, HNRNPA2B1, HOXA9, PRMT1, HSP90AA1, IFNAR1, IFNAR2, IFNGR2, IGF1, IGFBP4, IGFBP5, IL2RA, IL11, IL12B, IL15, IL16, IREB2, IRF5, IRF7, ISG20, ITGAE, ITGAL,
JAK1, JUN, JUNB, JUND, KCNQ1, KRAS, LAIR1, RPSA, LCK, LCN2, LGALS3, LGALS9, LOX, LOXL2, SH2D1A, NAA10, MARCKS, SMAD7, MARS1, MCAM, MEFV, MID1, MMP12, ABCC1, MT1E,
MUC1, MYH10, NFKB1, NOTCH1, NOTCH4, NPR1, OSM, PRKN, SLC26A4, PHB1, PIK3CA, PLA2G1B, PLA2G2A, PLAG1, PLCB3, PLG, PLTP, PLXNA2, PMAIP1, PON1, PPARA, PRKCD, MAPK1, MAPK3, MAPK8,
MAP2K7, PROS1, PRTN3, PSG2, PSMD7, PTGER4, PTGS1, PTK2, PTN, QARS1, RAG1, OPN1LW, RENBP, RPE65, RPL22, RPL32, RYK, S100A8, S100A9, SAA3P, SCNN1D, CCL3, CXCL12, ITSN1, SLC6A2,
SLC6A4, SLC6A8, SLC22A4, SMPD1, SOD3, SOX2, TRIM21, RO60, STC1, STIM1, STK11, TEK, TERC, TFF2, TFRC, TGIF1, THPO, KLF10, TIMP1, TIMP3, TLR5, TNFAIP6, TNFRSF1A, TP53, TRAF1,
TRPM2, TSC1, TTK, TWIST1, TXNRD1, UVRAG, VDAC1, EZR, VIM, BEST1, VTN, WNT3, XRCC1, YY1, CXCR4, SEMA3B, PLA2G6, PIR, USO1, PDE5A, BECN1, TNFSF14, TNFSF13, CCN4, HDAC3,
APLN, AP1S2, MBD2, GPRC5A, UNC119, USP8, ARHGEF2, MSC, NHERF1, ABCG2, HAND2, TBX4, NPEPPS, CXCL14, CLOCK, PHF14, HDAC9, KEAP1, NR1H4, DNM1L, EDIL3, NAMPT, LPAR6, FLOT1, RABEPK,
LANCL1, YAP1, NXF1, CARM1, NPC2, TNFSF13B, PPARGC1A, TMED2, EBNA1BP2, CKAP4, METAP2, IL24, TPPP, RASSF1, PADI2, PTGDR2, CHP1, MMRN1, TAB2, SMC5, BRD4, SEC14L2, ATP6V0A2, LY96, IL17RA,
PART1, TINF2, LAMP3, AGO2, SIGLEC9, CD274, PSAT1, MBL3P, APIP, LINC00328, LEF1, ISYNA1, IL23A, NLK, PADI3, RTEL1, TLR9, DYM, PINX1, CCDC40, SLC52A1, ANO1, RHOT1, HDAC8, RETN,
SPHK2, LGALS14, RGMA, PELI1, AHRR, CIP2A, IGAN1, GOLPH3, TNMD, SEMA4A, ACD, SLC52A2, MUL1, WDR26, ZBP1, RETNLB, INTS4, DNER, BPIFB1, ODAD1, MUC16, IL17F, BUD23, CGAS, OSCAR,
SLCO6A1, NRSN1, PWAR1, IL34, WIPF2, GPBAR1, CBLL2, GRAMD2A, ADGRF5, EPGN, NPNT, ARMH1, GSTK1, MIRLET7D, MIR200C, MIR346, TRIM72, MIR542, OPN1MW2, ACOD1, MFT2, DEFB4B, LUCAT1, MIR1343, OPN1MW3,
LOC102724560, SIRT1-AS, H3P28, H3P19, H3P10

UMLS: C0024115
